# regulation of female receptivity

Organism: Drosophila melanogaster
Source: Gene Ontology annotations
Aspect: biological process
Evidence codes: IMP mutant phenotype; NAS non-traceable author statement

Any process that modulates the frequency, rate or extent of the willingness or readiness of a female to receive male advances.

Genes annotated directly (13):
- spin (spinster): involved in, IMP PMID:11340170
- sra (sarah): involved in, IMP PMID:15611177
- mbl (muscleblind): involved in, NAS PMID:12000098; IMP PMID:19169922
- pain (painless): involved in, IMP PMID:19531155; IMP PMID:24505416
- retn (retained): involved in, IMP PMID:15576402
- CG10433 (uncharacterized protein): involved in, IMP PMID:24721205
- bol (boule): involved in, IMP PMID:18085830
- Nrg (Neuroglian): involved in, IMP PMID:16268990
- JhI-26 (Juvenile hormone-inducible protein 26): involved in, IMP PMID:24721205
- Mst57Da (Male-specific RNA 57Da): involved in, NAS PMID:7711745
- Mst57Db (Male-specific RNA 57Db): involved in, NAS PMID:7711745
- dsf (dissatisfaction): involved in, NAS PMID:12000098; IMP PMID:9023356
- Mst57Dc (Male-specific transcript 57Dc): involved in, NAS PMID:7711745

Further genes annotated to more specific terms (25):
Abd-B, Acp32CD, Acp33A, Acp36DE, Acp98AB, antr, aqrs, CG17575, CG9997, dati, Dup99B, EbpII, egh, Esp, Est-6, frma, hdly, IBIN, intr, lectin-46Ca, lectin-46Cb, Sems, SIFa, SP, SPR

Identifier: GO:0045924
Parent terms: is a female mating behavior; is a regulation of biological quality
Child terms with annotated genes: negative regulation of female receptivity (18); positive regulation of female receptivity (2); regulation of female receptivity, post-mating (22)
